# PMC5287109-supp Gad.290940.116 Supplemental Table 1.xlsx-MEM24 V MEM72 MEM24 down-TargetID

Organism: Homo sapiens
Source: Enrichr library Rummagene signatures
Set type: gene sets mined from supplementary tables of open-access papers
Resource: https://rummagene.com/

Labelled down (145):
- GBP3 (guanylate binding protein 3)
- PTPRF (protein tyrosine phosphatase receptor type F)
- SATL1 (spermidine/spermine N1-acetyl transferase like 1)
- CTSV (cathepsin V)
- DHDH (dihydrodiol dehydrogenase)
- RAB33B (RAB33B, member RAS oncogene family)
- REEP5 (receptor accessory protein 5)
- SPRR2B (small proline rich protein 2B)
- CBR4 (carbonyl reductase 4)
- NPTX1 (neuronal pentraxin 1)
- SPRR2D (small proline rich protein 2D)
- ABTB1 (ankyrin repeat and BTB domain containing 1)
- MESP1 (mesoderm posterior bHLH transcription factor 1)
- LDLR (low density lipoprotein receptor)
- JUP (junction plakoglobin)
- NHERF1 (NHERF family PDZ scaffold protein 1)
- RCAN2 (regulator of calcineurin 2)
- ABHD10 (abhydrolase domain containing 10, depalmitoylase)
- CALML4 (calmodulin like 4)
- SPINK1 (serine peptidase inhibitor Kazal type 1)
- TPD52 (tumor protein D52)
- PARD6A (par-6 family cell polarity regulator alpha)
- RBM12 (RNA binding motif protein 12)
- ARHGEF6 (Rac/Cdc42 guanine nucleotide exchange factor 6)
- ICA1 (islet cell autoantigen 1)
- CACNA1H (calcium voltage-gated channel subunit alpha1 H)
- CHAF1B (chromatin assembly factor 1 subunit B)
- INSIG1 (insulin induced gene 1)
- GULP1 (GULP PTB domain containing engulfment adaptor 1)
- SEC61A2 (SEC61 translocon subunit alpha 2)
- TBCB (tubulin folding cofactor B)
- MICA (MHC class I polypeptide-related sequence A)
- MIGA2 (mitoguardin 2)
- CDC45 (cell division cycle 45)
- CTSL (cathepsin L)
- ATP6V0E2 (ATPase H+ transporting V0 subunit e2)
- PRPH (peripherin)
- FCSK (fucose kinase)
- FCRLA (Fc receptor like A)
- CYFIP2 (cytoplasmic FMR1 interacting protein 2)
- SLC30A3 (solute carrier family 30 member 3)
- HNRNPDL (heterogeneous nuclear ribonucleoprotein D like)
- HMGCS1 (3-hydroxy-3-methylglutaryl-CoA synthase 1)
- TST (thiosulfate sulfurtransferase)
- KCNK12 (potassium two pore domain channel subfamily K member 12)
- REEP6 (receptor accessory protein 6)
- GCA (grancalcin)
- SLC29A4 (solute carrier family 29 member 4)
- ZMYND8 (zinc finger MYND-type containing 8)
- PCLAF (PCNA clamp associated factor)
- SNRPA (small nuclear ribonucleoprotein polypeptide A)
- PPP2R2C (protein phosphatase 2 regulatory subunit Bgamma)
- CCNE2 (cyclin E2)
- CXCL16 (C-X-C motif chemokine ligand 16)
- MAD2L1 (mitotic arrest deficient 2 like 1)
- DDX46 (DEAD-box helicase 46)
- NUDT14 (nudix hydrolase 14)
- GK5 (glycerol kinase 5)
- PLA2G10 (phospholipase A2 group X)
- BMF (Bcl2 modifying factor)
- HMMR (hyaluronan mediated motility receptor)
- CLGN (calmegin)
- CDS1 (CDP-diacylglycerol synthase 1)
- LIN7B (lin-7 cell polarity scaffold B)
- FSTL1 (follistatin like 1)
- ABHD8 (abhydrolase domain containing 8)
- NFE2L3 (NFE2 like bZIP transcription factor 3)
- CYB5A (cytochrome b5 type A)
- CTXN1 (cortexin 1)
- PSIP1 (PC4 and SRSF1 interacting protein 1)
- JPT1 (Jupiter microtubule associated homolog 1)
- MPP2 (MAGUK p55 scaffold protein 2)
- SGTB (small glutamine rich tetratricopeptide repeat co-chaperone beta)
- EPHX4 (epoxide hydrolase 4)
- DUT (deoxyuridine triphosphatase)
- LRRC23 (leucine rich repeat containing 23)
- RUSC1 (RUN and SH3 domain containing 1)
- PDX1 (pancreatic and duodenal homeobox 1)
- IGSF5 (immunoglobulin superfamily member 5)
- GBP1 (guanylate binding protein 1)
- FBXO15 (F-box protein 15)
- CD24 (CD24 molecule)
- CCL28 (C-C motif chemokine ligand 28)
- DEFB1 (defensin beta 1)
- SGTA (small glutamine rich tetratricopeptide repeat co-chaperone alpha)
- CKB (creatine kinase B)
- TPD52L1 (TPD52 like 1)
- RASGRP1 (RAS guanyl releasing protein 1)
- TPRG1L (tumor protein p63 regulated 1 like)
- SPAST (spastin)
- PPP1CB (protein phosphatase 1 catalytic subunit beta)
- SPRR2E (small proline rich protein 2E)
- MSMO1 (methylsterol monooxygenase 1)
- CD47 (CD47 molecule)
- ANGPTL2 (angiopoietin like 2)
- TAF3 (TATA-box binding protein associated factor 3)
- SPRR2G (small proline rich protein 2G)
- REEP2 (receptor accessory protein 2)
- DPYSL3 (dihydropyrimidinase like 3)
- SCAMP1 (secretory carrier membrane protein 1)
- NPFFR2 (neuropeptide FF receptor 2)
- ANKRD24 (ankyrin repeat domain 24)
- YPEL3 (yippee like 3)
- SPRR2A (small proline rich protein 2A)
- FSCN1 (fascin actin-bundling protein 1)
- FBXW2 (F-box and WD repeat domain containing 2)
- F11R (F11 receptor)
- BRI3BP (BRI3 binding protein)
- CACNB3 (calcium voltage-gated channel auxiliary subunit beta 3)
- HSDL2 (hydroxysteroid dehydrogenase like 2)
- ABHD14B (abhydrolase domain containing 14B)
- ISCA1 (iron-sulfur cluster assembly 1)
- DHRS2 (dehydrogenase/reductase 2)
- AGPAT5 (1-acylglycerol-3-phosphate O-acyltransferase 5)
- FDFT1 (farnesyl-diphosphate farnesyltransferase 1)
- NAGPA (N-acetylglucosamine-1-phosphodiester alpha-N-acetylglucosaminidase)
- PRKCZ (protein kinase C zeta)
- CA11 (carbonic anhydrase 11 (inactive))
- MAOA (monoamine oxidase A)
- KLHL24 (kelch like family member 24)
- CDKN2C (cyclin dependent kinase inhibitor 2C)
- KIF5C (kinesin family member 5C)
- PLA2G4C (phospholipase A2 group IVC)
- ACAT2 (acetyl-CoA acetyltransferase 2)
- FEZ1 (fasciculation and elongation protein zeta 1)
- REEP1 (receptor accessory protein 1)
- MPP1 (MAGUK p55 scaffold protein 1)
- ISG15 (ISG15 ubiquitin like modifier)
- SYT11 (synaptotagmin 11)
- TSPAN13 (tetraspanin 13)
- MICB (MHC class I polypeptide-related sequence B)
- ERGIC1 (endoplasmic reticulum-golgi intermediate compartment 1)
- SH3GL2 (SH3 domain containing GRB2 like 2, endophilin A1)
- CRYZ (crystallin zeta)
- GBP2 (guanylate binding protein 2)
- BAIAP2L1 (BAR/IMD domain containing adaptor protein 2 like 1)
- CLDN1 (claudin 1)
- PLS1 (plastin 1)
- LPAR6 (lysophosphatidic acid receptor 6)
- HSPB8 (heat shock protein family B (small) member 8)
- SPRR2F (small proline rich protein 2F)
- CDR2L (cerebellar degeneration related protein 2 like)
- ARL3 (ARF like GTPase 3)
- GALR2 (galanin receptor 2)
- RAB6B (RAB6B, member RAS oncogene family)

Study: PMC5287109
